Organism: Saccharomyces cerevisiae S288C
Source: Gene Ontology annotations
Aspect: molecular function
Evidence codes: IDA direct assay; IEA electronic annotation; IMP mutant phenotype; ISS sequence or structural similarity; RCA reviewed computational analysis

Genes annotated directly (1):
- HIS4: enables, IDA PMID:379004; IMP PMID:5919326; IEA; ISS; 2 more

GO term: phosphoribosyl-AMP cyclohydrolase activity
Catalysis of the reaction: 1-(5-phosphonatoribosyl)-5'-AMP + H2O = 1-(5-phosphoribosyl)-5-[(5-phosphoribosylamino)methylideneamino]imidazole-4-carboxamide.
Identifier: GO:0004635
Parent terms: is a cyclohydrolase activity
